Gene list: Abnormal Protein Level MP:0008469
Species: Mus musculus
Database: Enrichr library MGI Mammalian Phenotype Level 4 2024
Set type: genes associated with a phenotype
Resource: http://www.informatics.jax.org/

Genes (26):
- Lman1 (lectin, mannose-binding, 1)
- Fbxo11 (F-box protein 11)
- Galc (galactosylceramidase)
- Kcnip3 (Kv channel interacting protein 3, calsenilin)
- Mcfd2 (multiple coagulation factor deficiency 2)
- Adgrb1 (adhesion G protein-coupled receptor B1)
- Pon3 (paraoxonase 3)
- Fn1 (fibronectin 1)
- Inava (innate immunity activator)
- Washc4 (WASH complex subunit 4)
- Il10 (interleukin 10)
- Klhl24 (kelch-like 24)
- Otc (ornithine transcarbamylase)
- Chmp1a (charged multivesicular body protein 1A)
- Trp53 (transformation related protein 53)
- Setd7 (SET domain containing (lysine methyltransferase) 7)
- Ido1 (indoleamine 2,3-dioxygenase 1)
- SERPINA3
- Lep (leptin)
- Ip6k1 (inositol hexaphosphate kinase 1)
- Usp19 (ubiquitin specific peptidase 19)
- Sypl1 (synaptophysin like 1)
- Rnf130 (ring finger protein 130)
- Six6 (sine oculis-related homeobox 6)
- Stra6 (stimulated by retinoic acid gene 6)
- Esrp2 (epithelial splicing regulatory protein 2)
